congenital myopathy 17
Mus musculus, Alliance of Genome Resources disease annotations

A congenital myopathy that is characterized by hypotonia and respiratory insufficiency present at birth with associated with high diaphragmatic dome on imaging and that has material basis in homozygous mutation in the MYOD1 gene on chromosome 11p15.

Identifier: DOID:0081349
Synonyms: CMYO17; CMYP17; congenital myopathy with diaphragmatic defects, respiratory insufficiency, and dysmorphic facies; MYOD1-RELATED CONDITION; MYODRIF; MYOPATHY, CONGENITAL, DUE TO MYOD1 DEFICIENCY
Parent terms: is a autosomal recessive disease; is a congenital myopathy; is a respiratory failure; is a Facies
Evidence codes: IEA electronic annotation

Associated genes (1):
- Myod1 (myogenic differentiation 1): implicated via orthology, IEA based on MYOD1 (Hsa)
